Organism: Homo sapiens
Source: ChEA3, ARCHS4 co-expression library
Content: the 300 genes whose expression follows the factor's most closely across public RNA-seq samples

Co-expressed genes (300):
ZNF347 EIF1P4 CIAPIN1P CHORDC1 ACTR3P2 RNF11P2 LRRC34 UBR2 RBMY1B GANAB NACC1 DUSP11 SDF4 PRKCSH CAPNS1 ARF3 U2AF2 HDGF PTPN4 ITK NFE2L1 UPF1 NUCB1 MTRF1 ETNK1
MOGS MGAT4B VN1R78P INPPL1 MINK1 P4HB NELFB CHMP4B SZRD1 AKT1 PRRC2A PTPA DVL1 GNB1 GNB2 YKT6 EIF4G1 RAB1B MARCKS BAG6 LRRC59 IFI44L CTPS2 CDC42BPB CENPB
ATXN7L3 SERTAD4BP ABCA11P APH1A HNRNPUL1 WNK3 GRINA TMEM259 RAD23B HNRNPL LASP1 TRAV39 GIPC1 MYO1C CARM1 TAOK2 PRPF19 ZC3H7B ACTN4 FLII DNAJC5 CNOT12 TBC1D9B CAPN1 HCAR1
ATP1A1 EEF2 INTS1 TCF23 ARHGDIA SCAF1 CLUH ERF PRKACA PKM RAB5C VARS1 PLXNB2 HDLBP NIBAN2 HNRNPUL2-BSCL2 MYH9 TRAF7 EIF4H RAB35 CLPTM1 PCDH15 MRPL42 ESRRA BTBD2
SLC39A7 PPP6R1 ATN1 SEC61A1 APP KDM5C IRAK1 LHFPL5 ADAM15 NDST1 KIF1C TFE3 ZNF665 DNAJC18 NOP9 WDR1 SCRIB SMG5 ACTN1 LAMP1 SOX4 DNM2 PLCB3 PBX2 TKT
CRTAP ZNF891 NOMO2 ISY1-RAB43 SLC10A7 BLTP2 AARSD1 PLEKHM2 MAZ SKI TMEM63B CTDNEP1 PKN1 INF2 MITD1 ZNF674 PTPN23 CCDC90B SBF1 ARL17B LMNB2 SPATA6L EIF5A YBX1 CIC
VN1R1 PPP1R9B ZFAND3 AGO3 USP5 RPS6KA4 PSMD3 SCYL1 LSM12 ZNF598 SUPT6H DAB2IP RPAIN LYRM7 TPM4 SSBP2 SNRNP70 SLC4A2 FBXL19 ATPSCKMT RO60 RARS2 SH3BP5L ANKRD52 SRSF6
ANXA11 ZDHHC15 FAM227A STRN4 IQCF3 TLN1 CALM3 CALR BSG TTC13 TLE5 ZNF814 TPD52L2 CHD9 ZDHHC5 CLSTN1 ANAPC2 SMARCD2 ZNF568 CEP170B FAM161A PCNX3 PFKL KLF16 FAM221A
PIEZO1 GLYR1 PGAP6 EIF3B PES1 BCL9L GSK3A AP3D1 PPP5D1P CD151 CERS2 TRIM28 TRAV35 FAM229B ACADVL TMEM214 PIP5K1C LRP10 MLEC ABRAXAS1 ZNF667 ARFGAP1 SF1 ZNF233 ATAD3A
IGFL4 AP1S1 CACUL1 PPP1R14B CHPF2 CANT1 CCNB3P1 ZNF662 ATP6V0C N4BP2L2 ECE1 MFN2 RANGAP1 RAB11FIP5 DAZAP1 SND1 PNPLA6 TMEM184B HIRA SENP3 ATXN2L MAP2K2 CT45A7 AEBP2 FLNA
CCAR2 PXN SUZ12P1 TMED9 FAM9B TAGLN2 SLC27A4 ZNF382 UBE2M NEURL4 SREBF2 TOR1AIP2 CSNK1G2 ZNF766 GIMAP2 ZNF969P SEPTIN9 AP2B1 SH3GL1 ZBTB8B MTA1 MDM4 FAM168B TIGD1 NLRP8
AP2M1 MORF4L1 HNRNPUL2 RPL17P19 UBE2Q2P2 GALNT2 HYOU1 SELENON SLC12A4 OTOGL ITGB5 SOX11 TRIM73 NCOR2 RRBP1 SNAPC3 TEX9 ZNF713 SLC2A4RG LRRC63 LZTS2 RNF187 MTF2 ZNF605 MPRIP

Transcription factor: ZNF235 (zinc finger protein 235)
